T cell, Peripheral blood, Leukemia
Mus musculus, CellMarker 2.0

Cell Ontology: CL:0000084
Papers: Tumor-derived extracellular vesicles induce invalid cytokine release and exhaustion of CD19 CAR-T Cells. Cancer letters 2022 (PMID 35367518)
Tissue: Peripheral blood
Condition: Leukemia

Marker genes (2):
- Ccr7 (C-C motif chemokine receptor 7): experiment (PMID 35367518)
- Cd3d (CD3 antigen, delta polypeptide): experiment (PMID 35367518)
